Organism: Mus musculus
Source: Gene Ontology annotations
Aspect: biological process
Further genes annotated only to more specific terms: 310
Evidence codes: IBA biological aspect of ancestor; IDA direct assay; IEA electronic annotation; IMP mutant phenotype; ISO sequence orthology; ISS sequence or structural similarity

Genes annotated directly (13):
- Nedd4l (neural precursor cell expressed, developmentally down-regulated gene 4-like): involved in, IEA
- Grin2a (glutamate receptor, ionotropic, NMDA2A (epsilon 1)): involved in, ISO; ISS
- Kiss1r (KISS1 receptor): involved in, IDA PMID:18434521
- Grin1 (glutamate receptor, ionotropic, NMDA1 (zeta 1)): involved in, ISO; ISS
- Grin2b (glutamate receptor, ionotropic, NMDA2B (epsilon 2)): involved in, ISS
- Wnk1 (WNK lysine deficient protein kinase 1): acts upstream of, ISO
- Wnk3 (WNK lysine deficient protein kinase 3): acts upstream of, IMP (has target start location external side of plasma membrane; has target end location cytoplasmic side of plasma membrane) PMID:27782176; ISO | involved in, IEA
- Nek4 (NIMA (never in mitosis gene a)-related expressed kinase 4): involved in, IBA
- Kiss1 (KiSS-1 metastasis-suppressor): involved in, IDA PMID:18483150
- Grin2d (glutamate receptor, ionotropic, NMDA2D (epsilon 4)): involved in, ISO; IEA
- Grin2c (glutamate receptor, ionotropic, NMDA2C (epsilon 3)): involved in, ISO
- Stk39 (serine/threonine kinase 39): involved in, IMP PMID:27782176
- Cacna1d (calcium channel, voltage-dependent, L type, alpha 1D subunit): involved in, IEA

Complexes and other annotated entities (2):
- NMDA receptor complex, GluN1-GluN2B: involved in, ISS
- NMDA receptor complex, GluN1-GluN2A-GluN2B: involved in, ISS

GO term: regulation of monoatomic cation transmembrane transport
Any process that modulates the frequency, rate or extent of cation transmembrane transport.
Identifier: GO:1904062
Parent terms: is a regulation of monoatomic ion transmembrane transport
Regulates: regulates monoatomic cation transmembrane transport
Child terms with annotated genes: regulation of proton transport (17); regulation of iron ion transmembrane transport (8); regulation of zinc ion transmembrane transport (2); regulation of potassium ion transmembrane transport (71); regulation of sodium ion transmembrane transport (46); regulation of copper ion transmembrane transport (1); regulation of calcium ion transmembrane transport (171); negative regulation of cation transmembrane transport (89); positive regulation of cation transmembrane transport (156)
